Gene list: abnormal myogenesis
Species: Mus musculus (genes given as human orthologs)
Database: Harmonizome dataset MPO Gene-Phenotype Associations
Description: anomaly in embryonic formation of muscle cells or fibers (Mammalian Phenotype Ontology, MP_0000729)
Link: http://www.informatics.jax.org/searches/Phat.cgi?id=MP:0000729
Set type: phenotype
Association: gene-phenotype associations from phenotyping studies of knockout mice
Measurement: association by various assays depending on phenotype

Genes (44):
ABL1, APH1A, CAPN6, CREB1, CXCR4, DISP1, DLL1, DLL3, DMRT2, DOCK1, DUSP1, EP300, FLNC, FOXK1, GAB1, ITGB1, KMT2A, LBX1, MAPK14, MECOM, MEOX2, MESP2, MET, MSGN1, MYF5,
MYF6, MYMK, MYOD1, MYOF, MYOG, NKX2-5, PAX1, PAX3, PDGFRA, PRDM1, RBL2, RELA, RTEL1, SIX1, SOX15, TBX1, TRIM72, TRIO, WDR19
